POLG2 (Homo sapiens): relations recorded in curated interaction databases

POLG2 interacts with ADNP (IntAct/BioGRID) [PMID 28514442, 33961781]; ALDH6A1 (IntAct/BioGRID) [PMID 28514442, 33961781]; AP4E1 (IntAct/BioGRID) [PMID 26496610]; CALML3 (BioGRID) [PMID 33961781]; CCDC6 (IntAct/BioGRID) [PMID 26496610]; CLPP (IntAct/BioGRID) [PMID 26058080, 31056398, 32628020]; CORO6 (BioGRID) [PMID 33961781]; DSG4 (BioGRID) [PMID 33961781]; GLDC (IntAct/BioGRID) [PMID 28514442, 33961781]; GMDS (BioGRID) [PMID 35831314]; GNA13 (BioGRID) [PMID 33961781]; GRHL1 (IntAct) [PMID 35013237]; GULP1 (BioGRID) [PMID 33961781]; HARS2 (BioGRID) [PMID 33961781]; HEPHL1 (BioGRID) [PMID 33961781]; HOMER3 (IntAct/BioGRID) [PMID 28514442, 33961781]; IFIT2 (IntAct/BioGRID) [PMID 28514442, 33961781]; LIAS (BioGRID) [PMID 33961781]; LORICRIN (BioGRID) [PMID 33961781]; LRRC15 (BioGRID) [PMID 33961781]; LYG2 (BioGRID) [PMID 33961781]; MARCHF5 (BioGRID) [PMID 36136752]; OSBPL1A (IntAct/BioGRID) [PMID 26496610]; PADI3 (BioGRID) [PMID 33961781]; PARP1 (BioGRID) [PMID 24140708].
POLG2 interacts with POLG (IntAct/BioGRID) [PMID 16263719, 17762861, 19837034, 26496610, 28514442, 33961781]; PREP (BioGRID) [PMID 35831314]; RAF1 (BioGRID) [PMID 36244648]; RPS3 (IntAct/BioGRID) [PMID 26496610]; S100A3 (BioGRID) [PMID 33961781]; SEC22C (IntAct/BioGRID) [PMID 26186194, 28514442, 33961781]; STXBP1 (IntAct/BioGRID) [PMID 26496610]; VSIG8 (BioGRID) [PMID 33961781]; WRAP53 (IntAct/BioGRID) [PMID 26496610].
POLG2 is in a complex with POLG (IntAct) [PMID 14681455, 16464011, 19837034].